Organism: Homo sapiens
Source: Harmonizome dataset Reactome Pathways 2014
Set type: pathway

Genes (14):
CAB39 CAB39L PPM1A PRKAA1 PRKAA2 PRKAB1 PRKAB2 PRKAG1 PRKAG2 PRKAG3 RPTOR STK11 STRADA STRADB

Gene list: Regulation of AMPK activity via LKB1
